Relations of Homo sapiens ABCD2 in MSigDB transcription factor motif sets, through Pathway Commons

ABCD2 has its expression controlled by HNF1A; LEF1; NR3C1; PCBP1; TAL1; TCF3; TCF4; VDR.